Organism: Homo sapiens
Source: Gene Ontology annotations
Aspect: biological process
Evidence codes: IDA direct assay; IEA electronic annotation; IMP mutant phenotype

Genes annotated directly (3):
- COX10: involved in, IEA
- COX15: involved in, IMP PMID:12474143
- CYBA: involved in, IDA PMID:7938008

Further genes annotated to more specific terms (43):
- BCS1L (BCS1 ubiquinol-cytochrome c reductase complex chaperone)
- CEP89 (centrosomal protein 89)
- CMC1 (C-X9-C motif containing 1)
- COA1
- COA3
- COA4
- COA5
- COA6
- COA7
- COA8
- COX11
- COX14
- COX16
- COX17
- COX18
- COX19
- COX20
- FASTKD3 (FASTK mitochondrial RNA regulator 3)
- FXN (frataxin)
- HCCS (holocytochrome c synthase)
- LYRM7 (LYR motif containing 7)
- MT-CO3
- OCIAD2 (OCIA domain containing 2)
- PET100
- PET117
- PNKD (PNKD metallo-beta-lactamase domain containing)
- SCO1
- SCO2
- SLC25A33 (solute carrier family 25 member 33)
- SLC25A46 (solute carrier family 25 member 46)
- SMIM20 (small integral membrane protein 20)
- STMP1 (short transmembrane mitochondrial protein 1)
- SURF1
- TIMM21 (translocase of inner mitochondrial membrane 21)
- TMEM223 (transmembrane protein 223)
- TTC19 (tetratricopeptide repeat domain 19)
- UQCC1
- UQCC2
- UQCC3
- UQCC4
- UQCC5
- UQCC6
- UQCRFS1 (ubiquinol-cytochrome c reductase, Rieske iron-sulfur polypeptide 1)

GO term: cytochrome complex assembly
The aggregation, arrangement and bonding together of a cytochrome complex. A cytochrome complex is a protein complex in which at least one of the proteins is a cytochrome, i.e. a heme-containing protein involved in catalysis of redox reactions.
Identifier: GO:0017004
Parent terms: is a protein-containing complex assembly
Child terms with annotated genes: respiratory chain complex IV assembly (33); respiratory chain complex III assembly (14); cytochrome c-heme linkage (1)
